Compound: GW300660X
Species: Homo sapiens
Database: Probes & Drugs

Targets (13):
- CSNK2A3 (casein kinase 2 alpha 3): inhibitor; biochemical pActivity 5.64
- PRKAG1 (protein kinase AMP-activated non-catalytic subunit gamma 1): inhibitor; biochemical pActivity 5.83
- CDK16 (cyclin dependent kinase 16): inhibitor; biochemical pActivity 5.99
- NUAK1 (NUAK family kinase 1): inhibitor; biochemical pActivity 5.84
- CSNK2A2 (casein kinase 2 alpha 2): inhibitor; biochemical pActivity 5.71
- CLK2 (CDC like kinase 2): inhibitor
- CDK2 (cyclin dependent kinase 2): inhibitor; biochemical pActivity 6.48
- GSK3A (glycogen synthase kinase 3 alpha): inhibitor; biochemical pActivity 5.91
- CLK4 (CDC like kinase 4): inhibitor; biochemical pActivity 5.91
- CDK1 (cyclin dependent kinase 1): inhibitor; biochemical pActivity 7.19
- MYLK3 (myosin light chain kinase 3): inhibitor; biochemical pActivity 6.13
- CSNK2A1 (casein kinase 2 alpha 1): inhibitor; biochemical pActivity 5.64
- MELK (maternal embryonic leucine zipper kinase): inhibitor; biochemical pActivity 5.66
